Organism: Bos taurus
Source: Gene Ontology annotations
Aspect: cellular component
Evidence codes: IEA electronic annotation; ISS sequence or structural similarity

Genes annotated directly (3):
- GNAT2 (G protein subunit alpha transducin 2): is active in, IEA
- PDE6C (phosphodiesterase 6C): located in, IEA; ISS
- PDE6H (phosphodiesterase 6H): located in, ISS; IEA

GO term: cone photoreceptor disc membrane
Stack of disc membranes located inside a cone photoreceptor outer segment, and containing densely packed molecules of opsin photoreceptor proteins that traverse the lipid bilayer. Cone disc membranes arise as evaginations of the ciliary membrane during the development of the cone outer segment and remain contiguous with the ciliary membrane.
Identifier: GO:0120201
Parent terms: is a ciliary membrane; is a photoreceptor disc membrane
